cellular bud
Candida tropicalis MYA-3404, Gene Ontology annotations

A protuberance from a cell of an organism that reproduces by budding, which will grow larger and become a separate daughter cell after nuclear division, cytokinesis, and cell wall formation (when appropriate). The daughter cell may completely separate from the mother cell, or the mother and daughter cells may remain associated.

Identifier: GO:0005933
Parent terms: is a cellular anatomical structure
Child terms with annotated genes: cellular bud tip (10); cellular bud neck (27); cellular bud membrane (2)
Aspect: cellular component
Evidence codes: IEA electronic annotation

Genes annotated directly (3):
- WAL1 (actin-binding protein): located in, IEA
- CTRG_04948 (CFEM domain-containing protein): located in, IEA
- ACT1 (actin): located in, IEA

Further genes annotated to more specific terms (33):
- GIN4 (protein kinase)
- RGA2 (Rga2p)
- BNR1 (Bnr1p)
- FMP45 (Fmp45p)
- SEC15 (Rab GTPase-binding exocyst subunit)
- CDC10 (septin)
- RSR1 (Ras family GTPase)
- SEC3 (GTP-Rho binding exocyst subunit)
- MYO1 (myosin 1)
- HSL1 (protein kinase)
- CDC42 (Rho family GTPase)
- SPA2 (Spa2p)
- CBK1 (serine/threonine protein kinase)
- CTRG_04661 (1,3-beta-glucan synthase component GLS1)
- MOB2 (Mob2p)
- KAR9 (Kar9p)
- BNI1 (formin)
- PHR1 (Phr1p)
- BOI2 (Boi2p)
- SMT3 (SUMO family protein)
- CDC11 (septin)
- BUD2 (Bud2p)
- GLC7 (type 1 serine/threonine-protein phosphatase catalytic subunit)
- MYO5 (myosin 5)
- IQG1 (Iqg1p)
- CDC3 (septin)
- SEC4 (Rab family GTPase)
- CRL1 (Rho family GTPase)
- CDC12 (septin)
- SEP7 (septin)
- BNI4 (Bni4p)
- CDC5 (polo kinase)
- INT1 (Int1p)
